# PCSK4

Organism: Homo sapiens
Source: miEAA, miRTarBase mature

microRNAs (11):
hsa-miR-211-3p hsa-miR-4441 hsa-miR-6809-5p hsa-miR-4270 hsa-miR-663a hsa-miR-335-5p hsa-miR-6787-5p hsa-miR-711 hsa-miR-3937 hsa-miR-1908-5p hsa-miR-6754-5p
